# purine ribonucleoside salvage

Organism: Rattus norvegicus
Source: Gene Ontology annotations
Aspect: biological process
Evidence codes: IBA biological aspect of ancestor; IEA electronic annotation; ISO sequence orthology; NAS non-traceable author statement

Any process which produces a purine nucleoside from derivatives of it, without de novo synthesis.

Genes annotated directly (4):
- Adk (adenosine kinase): acts upstream of or within, ISO | involved in, NAS PMID:8917457; IEA
- Aprt (adenine phosphoribosyl transferase): acts upstream of or within, ISO
- Hprt1 (hypoxanthine phosphoribosyltransferase 1): acts upstream of or within, ISO | involved in, IEA; ISO
- Pgm2 (phosphoglucomutase 2): involved in, IBA

Identifier: GO:0006166
Parent terms: is a purine-containing compound salvage; is a nucleoside salvage; is a purine ribonucleoside biosynthetic process
